Set: CCR5 Signaling in Macrophages
Species: Homo sapiens
Database: Enrichr library Elsevier Pathway Collection
Set type: genes taking part in a curated pathway
Resource: http://www.transgene.ru/disease-pathways/

Genes (34):
NFKB1 STAT1 FASLG MAP3K1 JUN MAPK9 MAP2K7 SRC RELA GNAQ RAC1 VAV2 MAP2K1 CXCR4 MAP2K3 CCL2 JAK2 CCL4 MAPK8 MAPK14 CDC42 MAP2K4 MAPK3 PTK2B FOS
MAPK1 CCR5 MAP2K6 MAP2K2 MAP3K11 PLCG2 MAPK10 JAK1 CD4
